Organism: Homo sapiens
Source: Probes & Drugs

Targets (9):
- LMNA (lamin A/C): biochemical pActivity 4.45
- HPGD (15-hydroxyprostaglandin dehydrogenase): biochemical pActivity 4.45
- RORC (RAR related orphan receptor C): biochemical pActivity 4.45
- GAA (alpha glucosidase): biochemical pActivity 4.4
- HTT (huntingtin): biochemical pActivity 4.45
- SKA: biochemical pActivity 5.42
- MAPT (microtubule associated protein tau): biochemical pActivity 4.65
- MEN1 (menin 1): biochemical pActivity 4.4
- KMT2A (lysine methyltransferase 2A): biochemical pActivity 4.4

Compound: PD226910
